Organism: Mus musculus
Source: miEAA, GO Annotations indirect mature

microRNAs (7):
- mmu-miR-466f-3p
- mmu-miR-301b-3p
- mmu-miR-19b-3p
- mmu-miR-467f
- mmu-miR-466q
- mmu-miR-669c-3p
- mmu-miR-7b-5p

microRNA set: nucleotide-sugar metabolic process (GO:0009225)
